Gastrointestinal Stromal Tumors
Homo sapiens, Enrichr library Rare Diseases GeneRIF Gene Lists

Set type: genes associated with a disease
Resource: https://www.ncbi.nlm.nih.gov/gene/about-generif

Genes (286):
ABCB1 ABCC1 ABCG2 ABL1 ADAM17 ADIPOR1 ADIPOR2 AKT1 AMACR ANGPT1 ANGPT2 ANGPT4 ANO1 ATF1 ATF2 ATOH1 ATRX AURKA BAX BCL2 BCL2L11 BCL6 BCR BID BIRC5
BMI1 BRAF CA2 CASP1 CASP10 CASP14 CASP2 CASP3 CASP4 CASP5 CASP6 CASP7 CASP8 CASP9 CAV1 CCBE1 CCKBR CCND1 CCND3 CCNH CD274 CD34 CD44 CD5 CD9
CDC37 CDH1 CDH2 CDK4 CDKN1A CDKN2A CENPF CIAO2A CIC CLEC11A CREB1 CREBBP CREM CSF1R CTAG1B CTHRC1 CTLA4 CTNNB1 CTSL CXCL12 CXCL8 CXCR4 CYP3A4 CYP3A5 DDX39A
DMD DPP4 EDN3 EGFR ELAVL1 ENG EP300 ERBB2 ERCC2 ERCC4 ESR1 ESR2 ETS1 ETV1 ETV6 EWSR1 EZR F2RL1 FASN FAT4 FGF2 FGFR1 FGFR3 FLT1 FLT4
FSCN1 FUS FXYD5 GHRL GIPR GLI1 GLI2 GLI3 GLP1R GLP2R GNAQ GPNMB GSTT1 HAVCR2 HGF HIF1A HMGB1 HMOX1 HOTAIR HSP90AA1 HSP90AB1 IDH1 IGF1 IGF1R IGF2
IGF2BP3 IGFBP2 IGFBP5 IL10 IL17A IL23A IL31 IL33 IL6 ING4 INHA INPPL1 INSR ITGB1 KCNIP3 KCTD10 KCTD12 KDR KIT KITLG KRAS L1CAM LCMT2 LGALS3 LGALS9
LMO2 MAGEC2 MAP2K1 MAPK1 MAPK14 MAPKAPK2 MAX MCL1 MDK MDM2 MET MGLL MIF MIR133B MIR137 MIR139 MIR152 MIR210 MIR218-1 MIR221 MIR222 MIR320A MIR335 MIR34A MIR455
MIR494 MIR518A1 MIR518A2 MIRLET7B MKI67 MLH1 MME MMP2 MMP7 MMP9 MSH2 MT2A MTAP MTOR MUC1 MUC4 NCOR1 NCR3 NEDD9 NES NF1 NF2 NRAS NTRK3 NTSR1
OBSCN ODAM OGG1 ORAI1 ORM1 PAX8 PCA3 PCDH10 PDCD1 PDCD2 PDCD4 PDCD5 PDE3A PDGFA PDGFRA PDGFRB PDPN PEBP1 PECAM1 PGR PIK3C2A PIK3CA PIK3R3 PIN1 PLAG1
PLCB4 PML PPP2R1A PRKCD PRKCQ PROM1 PRUNE2 PSMD9 PTEN PTGS2 PTK2 RAB27B RACK1 RB1 RBPMS2 ROR2 SDHA SDHAF1 SDHAF2 SDHB SDHC SDHD SERPINB5 SETD2 SHH
SIRT1 SLC16A1 SLC22A1 SLC22A4 SLC22A5 SLC5A5 SLFN12 SLITRK3 SMARCB1 SMTN SNAI1 SNAI2 SOX10 SPP1 SRC STAM2 STAT1 STK11 TAGLN TBXT TEK TERC TERT THBD TIE1
TJP1 TLX2 TMSB4X TNFSF13 TP53 TWIST1 VCAN VEGFA VEGFC VHL WT1
